# ZNF544 (zinc finger protein 544)

Organism: Homo sapiens
Source: ChEA3 tissue library, all tissues
Content: genes co-expressed with the factor in samples of this tissue

Co-expressed genes (300):
ZNF814, RP11-307A17.2, P2RX5-TAX1BP3, ZBTB8A, CA5A, ZBTB8B, ZNF891, TCF23, USHBP1, HINFP, TRIM73, SFXN2, C2orf92, SLC35E3, ZNF793, ZNF675, ZBTB25, MPV17L, C2orf81, AP006285.1, AP006285.2, SUZ12P1, SPRYD4, STRC, CFAP97D1,
ZNF713, WTIP, HCAR1, ZNF382, PDE6A, FAM221A, TSLIG3C, ZNF850, BCAS4, IZUMO2, CTC-281F24.3, MCF2L2, AP4S1, ZNF431, OLA1P3, RP11-452J6.2, HYPK, TMEM192, YWHAQP5, AC156455.2, C15orf40, ZNF774, ZNF445, CATSPERG, METTL2B,
POLN, OPA3, ZNF665, RDH13, DHODH, AC007395.4, SLC25A14P1, AFG2A, DOCK8-AS1, ZNF674, ZNF8, ZNF556, MORN3, CABP4, XPNPEP3, ODAPH, ZNF714, RP11-252A24.2, GABPB2, RP11-15G8.1, ZNF587, SCAND2P, C4orf36, ZNF320, TERB1,
ZNF785, INO80C, RP11-566K19.12, GPALPP1, SLC25A16, AC074019.2, GTF2IP7, RP11-586D19.1, LHFPL5, RAD51D, RPP14, ADGRD2, GLB1L3, ZNF124, TLCD2, RPS6KA5, HTR3C, RP11-347C12.3, FAM86HP, AC110926.4, PCDHGA8, SLC60A2, TMEM213, FBXO27, MPLKIP,
MRPS17, RNFT2, SCLY, ATP1A4, TMEM120B, DRC8, LRCH3, FAM227A, CHAF1B, NPFFR1, NDE1P2, PKD1L2, ZNF121, PAAF1, LINC02210, ZNF791, ZNF726, TMEM266, GEMIN6, RBM28, AC010287.1, RP5-961K14.2, CTD-2521M24.4, ZNF286A, HELB,
PEX26, CATSPERB, POLR2J3, SHISA9, ZNF557, C5AR2, ZNF347, CCDC122, C17orf75, ZNF26, MTFMT, CCDC150, AL353898.1, CRPPA, RP11-286N22.8, SLC14A2, RP11-619A10.1, LRMDA, AGO3, PSMG4, RP5-1000K24.2, WDPCP, TAF8, COX18, TMEM236,
OPRD1, FER1L5, ZNF880, TMEM212, NUGGC, SPIRE2, ODF2L, ZNF85, IGHVII-30-43, ZNF283, GTF2IRD2, TMEM68, AACS, ACOT11, LRRC36, CDKL5, LRRC57, SAG, SH2D3A, CNR2, ZNF273, RPAIN, GUSBP2, MRNIP, ZNF716,
CYB5R5, MTRFR, AC016712.1, TMEM105, NCMAP, RP11-570L14.1, ARHGAP28, SLC25A21, CEACAM22P, OR7D2, RP11-2I17.1, PLEKHD1, TSEN2, ZNF383, RP11-10O17.1, SPATA6L, LRIG2, DMAC2L, CERS5, VWA5B1, RP13-130D24.1, DLEU1, IHO1, GDPD1, ZNF70,
TRMT10B, ZNF99, TSPAN10, CEP76, RP11-515E23.1, CD200, ABHD1, CIBAR1P2, AL645728.1, GLIPR1L2, IFT22, ZNF677, MDM4, ZNF233, FAM228B, PDE4C, EFCAB11, TUBGCP5, CARD14, SPACA6, RP11-169L17.3, MRPS17P1, ARL17B, RRN3P1, RPL21P135,
MORN1, ZNF7, ZKSCAN3, AC073065.3, NANOG, TRNAU1AP, CHST12, BNIP3P28, PPIL3, SEC14L6, CMB9-22P13.1, TAF1L, METTL6, UBXN2A, PPP5D1P, AC005176.2, KIR3DX1, ADAMTSL3, XRCC2, ZDHHC24, TMEM134, SLC30A2, C1orf167, NUP155, METTL21A,
DAND5, PACRGL, DNAAF10, ZNF843, CATIP, AL354828.2, RP11-551L14.4, ATP6V0A2, SLC27A5, CRX, CRYZL1, POLR1G, DCLRE1C, RP11-390M11.1, MYCBPAP, F2RL3, ABC7-42404400C24.1, AC012454.4, ASB3, PTGES3L, MMS22L, SPC24, TRIM72, WDR97, INPP5B,
STAG3L2, POC1B, DFFA, GSTO2, TOGARAM2, RHBG, OLA1P2, ZNF101, RASEF, ZNF761, GRM6, SLC68A1, RP11-77H9.1, RP11-229P13.2, HYKK, SDHAF4, COQ6, CFAP92, LYRM4, TCEANC2, MTND4P30, AP1M1, FCF1P6, ZNF626, RP11-644F5.10
